Cell type: Progenitor cell, Blood, Acute Myeloid Leukemia
Species: Homo sapiens
Database: CellMarker 2.0
Cell Ontology: CL:0011026
Papers: A single-cell survey of cellular hierarchy in acute myeloid leukemia. Journal of hematology & oncology 2020 (PMID 32977829)
Tissue: Blood
Condition: Acute Myeloid Leukemia

Marker genes (3):
- GATA2 (GATA binding protein 2): experiment (PMID 32977829)
- MPO (myeloperoxidase): experiment (PMID 32977829)
- SPI1 (Spi-1 proto-oncogene): experiment (PMID 32977829)
